# autosomal recessive Segawa syndrome

Organism: Homo sapiens
Source: Alliance of Genome Resources disease annotations
Evidence codes: IAGP association of genotype and phenotype; IEA electronic annotation

A dystonia that is characterized by onset in infancy of dopa-responsive dystonia and that has material basis in homozygous or compound heterozygous mutation in the tyrosine hydroxylase gene (TH) on chromosome 11p15.

Associated genes (1):
- TH (tyrosine hydroxylase): implicated, IAGP | implicated via orthology, IEA based on Th (Mmu)

Identifier: DOID:0051059
Synonyms: autosomal recessive DOPA-responsive dystonia; Dystonia, Dopa-Responsive, With Or Without Hyperphenylalaninemia, Autosomal Recessive; infantile parkinsonism, autosomal recessive; Segawa Syndrome, Autosomal Recessive; TH-deficient dopa-responsive dystonia; TH-deficient DRD
Parent terms: is a autosomal recessive disease; is a dystonia
